Category: Metabolism: pentose phosphate pathway
Species: Caenorhabditis elegans
Database: WormCat

Genes (13):
- F07A11.5 (Ribokinase)
- F08F8.7 (Ribulose-phosphate 3-epimerase)
- F47B8.10 (Major facilitator superfamily (MFS) profile domain-containing protein)
- gspd-1 (Glucose-6-phosphate 1-dehydrogenase)
- inpp-1 (Inositol polyphosphate-related phosphatase domain-containing protein)
- ivd-1 (Isovaleryl-CoA dehydrogenase, mitochondrial)
- pgm-1 (phosphoglucomutase (alpha-D-glucose-1,6-bisphosphate-dependent))
- pgm-2 (PGM_PMM_I domain-containing protein;Phosphoglucomutase-2)
- T25B9.9 (6-phosphogluconate dehydrogenase, decarboxylating)
- tald-1 (Transaldolase)
- thk-1 (Thymidine kinase)
- tkt-1 (transketolase)
- Y57G11C.3 (Putative 6-phosphogluconolactonase)
